Organism: Xenopus laevis
Source: Gene Ontology annotations
Aspect: biological process
Evidence codes: ISS sequence or structural similarity

Genes annotated directly (1):
- tcf21.L (transcription factor 21 L homeolog): acts upstream of or within, ISS

Further genes annotated to more specific terms (4):
bag6.S, bag6.L, bmpr2.S, fgf9.S

GO term: respiratory system development
The progression of the respiratory system over time from its formation to its mature structure. The respiratory system carries out respiratory gaseous exchange.
Identifier: GO:0060541
Parent terms: is a system development; is a animal gross anatomical part developmental process
Child terms with annotated genes: lung development (5)
